Organism: Rattus norvegicus
Source: miEAA, GO Annotations indirect mature

microRNAs (4):
rno-miR-15b-5p, rno-miR-1-3p, rno-miR-34a-5p, rno-miR-16-5p

microRNA set: channel inhibitor activity (GO:0016248)
